HSF5 (heat shock transcription factor 5)
Homo sapiens, ChEA3 tissue library, circulatory

Content: genes co-expressed with the factor in samples of this tissue

Co-expressed genes (300):
ABCB11, SMIM23, CEACAM20, MC5R, RSAD2, CMPK2, TEKT1, SNAPC1, HERC5, RIGI, ACR, MX1, HERC6, TRIM14, DDX60L, DASS-161H22.6, OR2K2, OR7E115P, DCLRE1CP1, SP110, SMTNL1, IFIH1, USP18, SLC8A2, IFIT3,
RRH, IFIT1, HELZ2, EPHA8, NHLH1, MX2, EPSTI1, FBXO39, TRPM1, MIA-RAB4B, IFIT5, IFI6, OASL, OAS2, OAS3, ERN1, RP4-641G12.3, ISG15, MAJIN, PNPT1, RPS20P23, DTX3L, IFNA20P, SQSTM1, FAM194C,
VWA3A, USP36, SAMHD1, IFIT2, FUT7, SAMD9, ETV7, SRMS, ATP2B3, RP11-113K21.3, OAS1, ZCCHC2, NLRP9, RTP4, NPBWR1, DDX60, RP11-476C8.2, OR10J3, CDC42EP1, IRF7, TDRD7, EN2, N4BP1, IFI16, TECTA,
OLIG2, PARP9, NXF5, LLNLR-304A6.2, PRDM10, UNC5CL, IFITM1, SLC15A3, CYP1A1, GJB4, AFF3, GNAT1, ATXN1L, PLSCR1, HSD3B2, TRIM25, PARP12, SLC5A11, SH2D4B, CD274, ZRSR2P1, OOSP1, DHX58, HSD17B3, SLC35G2,
CCNB3, NEURL3, GH1, ADAR, RNF213, LRIT3, RP11-1319K7.1, RP11-195E2.2, RP1-102E24.6, SHFL, RP5-1055C14.6, LY6G6C, TAP2, ATP6V1G2-DDX39B, RP11-1277A3.2, GPR142, RRN3, PARP10, CANX, OR52K1, ZNFX1, SLC6A13, PRSS51, CTRB2, NLGN3,
C16orf96, BNIP5, GJB5, CDV3, SP140L, ATE1OSP, CLDN6, TMEM62, GABRR2, OR52M1, RP11-666A1.4, VSX2, SLC12A7, CTRB1, PML, PATL1, SP6, GPATCH1, OR7E26P, MATN1, GDF15, EIF2AK2, KLRG2, GAL3ST1, ZNF385A,
RP11-108F13.2, ARL14, CMTR1, SLC25A28, CLEC9A, TLK2, MPL, SPMIP4, BRAP, RP11-694I15.7, PALM2AKAP2, ACTRT1, CHRFAM7A, RP11-55J15.2, NOP14, ZNF697, SUPT20H, MYD88, AVPR2, AMH, EPHA2, BATF2, GOLGA6B, SERINC4, STX1A,
RP11-366M4.14, RIPOR1, IFNA5, RP4-713B5.2, GRIK4, PRSS3P4, ZNF296, RP11-241K18.2, RP11-195E2.1, RBBP6, BRPF3, BCAN, REM2, HLA-DOB, BHLHA15, AOC2, SCN4A, CPLX3, SAP130, EGFL7, OR56A4, MTND1P2, PLSCR2, CTB-164L20.1, OR52N2,
OR52K3P, SLC10A5, TMIE, HSD3B1, IFI44, PYY2, RP11-17M15.2, ENPP7, RNF148, INO80, KCMF1, TAP1, AC017079.3, GPR152, XPO5, PTBP1, FBRS, SP100, PRM3, IL4I1, CORO7-PAM16, AMBN, ERVW-2, RPL23AP81, MERTK,
PARP14, SHISA5, RP11-127H13.1, AC000095.9, RNF114, THEMIS2, BTC, TTLL6, DDX21, CIMIP2C, PLAC8L1, BNIP3P11, OR4N4, PPP1R15A, FOXA3, PRDM4, AKAP17A, GOLGA1, OR8B9P, SRRM2, NOTCH1, CSRNP1, ATF4, MTCO2P1, ABC9-43961700F1.1,
OR51A8P, XKR7, GMEB2, OLFM5P, ACSM4, CTC-459F4.8, RP11-177C12.1, MIPEPP3, RP11-466G12.3, AJUBA, TET3, PTCD2P1, RP11-1348G14.6, CH507-152C13.3, LMAN1L, TRIM22, TRIM44, RP11-460E7.8, SRP68, AP3D1, SF1, RAD23BP3, KIFC3, PTPN1, RET,
CYP21A1P, AC016831.6, GNG3, DHX37, PYY, CBL, SYCE2, RP11-75L1.6, FERMT3, RNF6, IL15RA, RP11-15E18.3, SURF6, NLRC5, H2BP6, SLC38A3, NR3C2, RAD21L1, ZC3H7A, RP11-362M19.1, GTPBP1, ELK2BP, DENND4B, HPX, CRTC3
